Organism: Homo sapiens
Source: ChEA3 tissue library, muscle
Content: genes co-expressed with the factor in samples of this tissue

Co-expressed genes (300):
PODN PLEKHO2 NUMBL RECK MXRA8 FGFR1 PCOLCE ADAM33 TIMP2 RARG EVA1B TMEM119 CLIP3 LRRN4CL MRGPRF MDGA1 SNX33 MAN2B1 PRSS12 RAB3IL1 TNFRSF1A SLC1A5 C1S CBLN3 FOXF1
COL6A2 SPON2 AC234582.1 NFATC4 PGM5P4 METRNL C1R FBLN5 GRK5 FOXF2 ADM PLPP3 IGFBP4 RDH10 CD248 NKX6-1 TWIST2 SGSH EML3 CAMK2N1 EPAS1 SSH3 MMP2 IDUA VAT1
G6PD CALHM2 LAYN OSR2 TWSG1 GRN C1RL VSIR GPNMB SERPING1 EHD2 HPS1 ELANE SCPEP1 SLC2A10 SOD3 SOCS1 LTBR MUC1 SEMA3B EMILIN1 PPM1M NBL1 ABCC1 NR2F1
CNOT12 TSPAN4 MGAT1 PIP5K1C PRRX2 SLC6A9 TFE3 CLDN23 NFE2L2 CYBRD1 COL6A1 RASSF2 ADGRA2 TTC7A RHBDF1 CD81 TBC1D2B CREB3L1 QSOX1 F2RL2 BASP1 EPS8L2 BMP4 PALM FBLN2
NPM2 LTBP4 CDC42EP2 GJC2 GNL1 ATP8B2 RBCK1 MFAP4 HDAC7 ARAP1 GSDMD EFEMP2 TPST1 ADGRD1 TCF21 LRP10 OSBPL5 PCDHGA12 PDGFRB C10orf105 PIANP NAGLU MXD4 RP5-1024G6.9 CTSK
NAALADL1 FCGRT HEBP1 SORBS3 RPS6KA2 TRAF7 ANKRD53 CRTAP TRIP6 LGALS3 CDC42EP5 C14orf132 PIK3IP1 STAT6 MICALL2 MAP3K12 TRADD MAPK3 FNDC11 MAN2B2 HS1BP3 EHBP1 ZFP36L2 FOXQ1 RARRES2
CTSA PRRT1 ITIH5 TPP1 NPR2 KIAA0930 VASN ST6GALNAC6 SCAMP4 CACNB3 LPAR1 ETHE1 PEPD LAMP1 NADK GJD3 CORO1B GPR108 ARHGAP20 SLC8B1 ANGPTL2 HGSNAT LY6E FMOD PLBD2
FIBIN DRAM1 CDIPT GNPTG PDLIM2 B3GNT9 THY1 CSF1 LLNLR-271C9.1 RNH1 C1QTNF5 MYO1D NHLRC4 SLC39A13 ZDHHC1 MMP17 C9orf50 CTSO IRX2-DT NCAM2 RP11-579D7.8 NLRP1 ROM1 SLC45A1 BDKRB2
PGLS CPZ SLC67A1-AS OLFML1 CYBC1 PXK CEMIP SDC4 RRAS SHISA5 FKBP8 ARSA MAPK7 FAM20C ERMAP OAF TRIOBP C6orf89 SDF4 TMEM240 MTMR9LP NUDT18 GPR137 RNF24 IKBKG
CYB5R3 MPZL1 KDSR GLIS2 CDC42EP4 SCARA3 BAX LARP6 GPR137B RSPO1 FEZ1 SPATA18 IER5L CYGB FTH1 PYCARD HSD17B6 GAS6 CD99 KCNIP3 TBC1D20 CNN2 ATP6V0CP3 MEIS3P1 TKT
PSAP FAM167B GDF10 RIN3 OSR1 CYP2U1 PRELP PTK7 RP11-100G15.7 ATF5 GRINA MEIS3 SNX9 S1PR2 TMEM198B PLD2 PAMR1 C17orf58 HRH1 RAB13 EPHB6 PIK3R2 GPR176 PTMS MGAT4B
TRAM1 PLXNB1 NAGPA DENND2A CPA6 TMEM115 GLMP FKBP9 PRNP MRC2 DAB2 NTN1 NLGN2 CNP HR ITPKC CERCAM ACKR4 CREBL2 SELENOM PPP1R12C ECM1 MOXD1 SMIM43 PMP22

Transcription factor: JDP2 (Jun dimerization protein 2)
